cellular glucose homeostasis (GO:0001678)
Drosophila melanogaster, FlyEnrichr library GO Biological Process GeneRIF Predicted zscore

Set type: genes predicted for the term from their co-expression with genes already linked to it

Genes (73):
CaMKII, BicD, Nlg3, Atg1, Scm, Mctp, wkd, Alk, cbt, Fcp1, Apc, Dap160, Ae2, Brca2, Hcs, mGluR, HDAC4, Sirt1, usp, chn, skd, Klp68D, 14-3-3zeta, inaE, Als2,
Unr, par-1, Dop1R2, slpr, Ubr3, Chd1, mei-P26, Klp64D, Pka-C1, 2mit, Jarid2, Plc21C, pre-mod(mdg4)-AD, wdb, SCAR, Snap25, AP-1gamma, CHES-1-like, cmpy, miple1, wge, wts, Ilp3, CASK, Mkk4,
G9a, raptor, pum, otu, Synj, bin3, Tlk, E(bx), yem, rno, bun, del, trc, Gprk2, Sik3, Crtc, Kap3, Lar, Lis-1, dnc, Sec16, mahe, Ilp5
